Organism: Homo sapiens
Source: Harmonizome dataset Pathway Commons Protein-Protein Interactions
Set type: interacting protein
Association: protein-protein associations from low-throughput or high-throughput protein-protein interaction data
Measurement: association by data aggregation

Genes (6):
HNF4A PRDX4 STAT3 STK3 TMX1 UBD

Gene list: SULT2A1
sulfotransferase family, cytosolic, 2A, dehydroepiandrosterone (DHEA)-preferring, member 1. This gene encodes a member of the sulfotransferase family. Sulfotransferases aid in the metabolism of drugs and endogenous compounds by converting these substances into more hydrophilic water-soluble sulfate conjugates that can be easily excreted. This protein catalyzes the sulfation of steroids and bile acids in the liver and adrenal glands, and may have a role in the inherited adrenal androgen excess in women with polycystic ovary syndrome. [provided by RefSeq, Mar 2010] (NCBI Entrez Gene Database, 6822)
Link: http://www.ncbi.nlm.nih.gov/gene/6822
